Relations of Homo sapiens NOTCH2NLA in MSigDB transcription factor motif sets, through Pathway Commons

NOTCH2NLA has its expression controlled by CRX; LEF1; LHX3; MECOM; MYB; PAX3; PAX4; PBX1; PITX2; POU2F1; RUNX1; SREBF1; TEAD1; VSX1.